gastroesophageal reflux disease
Rattus norvegicus, Rat Genome Database disease ontology annotations

Retrograde flow of gastric juice (GASTRIC ACID) and/or duodenal contents (BILE ACIDS; PANCREATIC JUICE) into the distal ESOPHAGUS, commonly due to incompetence of the LOWER ESOPHAGEAL SPHINCTER.

Identifier: DOID:8534
Synonyms: acid reflux; Esophageal Reflux; gastresophageal reflux; Gastric Acid Reflux; Gastric Acid Reflux Disease; Gastro Esophageal Reflux
Parent terms: is a dyskinesia of esophagus
Child terms with annotated genes: cerebellar ataxia, neuropathy, and vestibular areflexia syndrome (1); Esophageal Ulcer (1)
Evidence codes: ISO sequence orthology; ISS sequence or structural similarity

Genes annotated directly (138):
- Rac3 (Rac family small GTPase 3): ISO from ClinVar PMID:25741868
- Nmnat1 (nicotinamide nucleotide adenylyltransferase 1): ISO from ClinVar PMID:20301475
- Ppfia3 (PPFI scaffold protein A3): ISO from ClinVar PMID:25741868
- Nf1 (neurofibromin 1): ISO from ClinVar PMID:10712197
- Gatad2b (GATA zinc finger domain containing 2B): ISO from ClinVar PMID:25741868
- Cacna1a (calcium voltage-gated channel subunit alpha1 A): ISO from ClinVar PMID:26467025
- Kat6a (lysine acetyltransferase 6A): ISO from ClinVar PMID:17374998
- Npc1 (NPC intracellular cholesterol transporter 1): ISO from ClinVar PMID:28492532
- Col5a1 (collagen type V alpha 1 chain): ISO from ClinVar PMID:25741868
- Slc6a8 (solute carrier family 6 member 8): ISO from ClinVar PMID:15154114
- Armc9 (armadillo repeat containing 9): ISO from ClinVar PMID:25741868
- Asxl3 (ASXL transcriptional regulator 3): ISO from ClinVar PMID:25741868
- Stxbp1 (syntaxin binding protein 1): ISO from ClinVar PMID:18414213
- Zfp469 (zinc finger protein 469): ISO from ClinVar PMID:25741868
- Pgap3 (post-GPI attachment to proteins phospholipase 3): ISO from ClinVar PMID:25741868
- Gck (glucokinase): ISO from ClinVar PMID:19790256
- Slc35a2 (solute carrier family 35 member A2): ISO from ClinVar PMID:25741868
- Pmp22 (peripheral myelin protein 22): ISO from ClinVar PMID:10399754
- Ogt (O-linked N-acetylglucosamine (GlcNAc) transferase): ISO from ClinVar PMID:12724313
- Pla2g2a (phospholipase A2 group IIA): ISO PMID:19672667
- Phip (PHIP subunit of CUL4-Ring ligase complex): ISO from ClinVar PMID:25741868
- Grin2a (glutamate ionotropic receptor NMDA type subunit 2A): ISO from ClinVar PMID:25741868
- Champ1 (chromosome alignment maintaining phosphoprotein 1): ISO from ClinVar PMID:25741868
- Mbtps2 (membrane-bound transcription factor peptidase, site 2): ISO from ClinVar PMID:28492532
- Kcnq3 (potassium voltage-gated channel subfamily Q member 3): ISO from ClinVar PMID:28492532
- Snap25 (synaptosome associated protein 25): ISO from ClinVar PMID:25741868
- Madd (MAP-kinase activating death domain): ISO from ClinVar PMID:25741868
- Grin2b (glutamate ionotropic receptor NMDA type subunit 2B): ISO from ClinVar PMID:25741868
- Foxg1 (forkhead box G1): ISO from ClinVar PMID:19578037
- Scn2a (sodium voltage-gated channel alpha subunit 2): ISO from ClinVar PMID:12620097
- Nexmif (neurite extension and migration factor): ISO from ClinVar PMID:25741868
- Braf (B-Raf proto-oncogene, serine/threonine kinase): ISO from ClinVar PMID:17551924
- Frrs1l (ferric-chelate reductase 1-like): ISO from ClinVar PMID:23056405
- Slc20a2 (solute carrier family 20 member 2): ISO from ClinVar PMID:25741868
- Dnase1l3 (deoxyribonuclease 1L3): ISO from ClinVar PMID:25741868
- Mtfmt (mitochondrial methionyl-tRNA formyltransferase): ISO from ClinVar PMID:21907147
- Fgd1 (FYVE, RhoGEF and PH domain containing 1): ISO from ClinVar PMID:11093277
- Tcf4 (transcription factor 4): ISO from ClinVar PMID:16199547
- Ebf3 (EBF transcription factor 3): ISO from ClinVar PMID:25741868
- Myo6 (myosin VI): ISO from ClinVar PMID:28492532
- Abl1 (ABL proto-oncogene 1, non-receptor tyrosine kinase): ISO from ClinVar PMID:25741868
- Abat (4-aminobutyrate aminotransferase): ISO from CTD PMID:21552517
- Tlr2 (toll-like receptor 2): ISO PMID:21426732
- C3 (complement C3): ISO from ClinVar PMID:25741868
- Plaa (phospholipase A2, activating protein): ISO from ClinVar PMID:16199547
- Tac1 (tachykinin, precursor 1): ISO from CTD PMID:20616304
- Alg8 (ALG8, alpha-1,3-glucosyltransferase): ISO from ClinVar PMID:23806237
- Notch2 (notch receptor 2): ISO from ClinVar PMID:25741868
- Col1a2 (collagen type I alpha 2 chain): ISO from ClinVar PMID:16705691
- Smarca4 (SWI/SNF related BAF chromatin remodeling complex subunit ATPase 4): ISO from ClinVar PMID:25741868
- Rac1 (Rac family small GTPase 1): ISO from ClinVar PMID:25741868
- Kat6b (lysine acetyltransferase 6B): ISO from ClinVar PMID:28492532
- Hivep2 (HIVEP zinc finger 2): ISO from ClinVar PMID:28492532
- Ccl26 (C-C motif chemokine ligand 26): ISO PMID:17900656
- Grin1 (glutamate ionotropic receptor NMDA type subunit 1): ISO from ClinVar PMID:25741868
- Rbbp5 (RB binding protein 5, histone lysine methyltransferase complex subunit): ISO from ClinVar PMID:25741868
- Foxp1 (forkhead box P1): ISO from ClinVar PMID:28492532
- Efemp1 (EGF-like fibulin extracellular matrix protein 1): ISO from ClinVar PMID:28492532
- Ypel3 (yippee-like 3): ISO from ClinVar PMID:25741868
- Rad21 (RAD21 cohesin complex component): ISO from ClinVar PMID:25741868
- Smc1a (structural maintenance of chromosomes 1A): ISO from ClinVar PMID:17273969
- Tbck (TBC1 domain containing kinase): ISO from ClinVar PMID:25741868
- Ptpn11 (protein tyrosine phosphatase, non-receptor type 11): ISO from ClinVar PMID:11992261
- Megf10 (multiple EGF-like domains 10): ISO from ClinVar PMID:25741868
- Tp63 (tumor protein p63): ISS from MouseDO
- Slc12a2 (solute carrier family 12 member 2): ISO from ClinVar PMID:25741868
- Kmt2a (lysine methyltransferase 2A): ISO from ClinVar PMID:25741868
- Alpl (alkaline phosphatase, biomineralization associated): ISO from ClinVar PMID:25741868
- Hnrnpk (heterogeneous nuclear ribonucleoprotein K): ISO from ClinVar PMID:25741868
- Atn1 (atrophin 1): ISO from ClinVar PMID:30827498
- Chd4 (chromodomain helicase DNA binding protein 4): ISO from ClinVar PMID:25741868
- Kras (KRAS proto-oncogene, GTPase): ISO from ClinVar PMID:25741868
- Upf3b (UPF3B, regulator of nonsense mediated mRNA decay): ISO from ClinVar PMID:16199547
- Pacs1 (phosphofurin acidic cluster sorting protein 1): ISO from ClinVar PMID:25741868
- Ddx3x (DEAD-box helicase 3, X-linked): ISO from ClinVar PMID:22722829
- Dnm1l (dynamin 1-like): ISO from ClinVar PMID:20696759
- Ugp2 (UDP-glucose pyrophosphorylase 2): ISO from ClinVar PMID:25741868
- Rps6ka3 (ribosomal protein S6 kinase A3): ISO from ClinVar PMID:25741868
- Nalcn (sodium leak channel, non-selective): ISO from ClinVar PMID:25683120
- Pcgf2 (polycomb group ring finger 2): ISO from ClinVar PMID:25533962
- Pura (purine rich element binding protein A): ISO from ClinVar PMID:25741868
- Sptbn4 (spectrin, beta, non-erythrocytic 4): ISO from ClinVar PMID:28540413
- Cldn5 (claudin 5): ISO from ClinVar PMID:25741868
- Hcfc1 (host cell factor C1): ISO from ClinVar PMID:28492532
- Neb (nebulin): ISO from ClinVar PMID:25741868
- Actl6a (actin-like 6A): ISO from ClinVar PMID:25741868
- Wdr44 (WD repeat domain 44): ISO from ClinVar PMID:25741868
- Sftpc (surfactant protein C): ISO from ClinVar PMID:11893657
- Kcnq2 (potassium voltage-gated channel subfamily Q member 2): ISO from ClinVar PMID:12742592
- Mettl23 (methyltransferase 23, arginine): ISO from ClinVar PMID:25741868
- Nono (non-POU domain containing, octamer-binding): ISO from ClinVar PMID:25741868
- Cbl (Cbl proto-oncogene): ISO from ClinVar PMID:24033266
- Tgfb2 (transforming growth factor, beta 2): ISO from ClinVar PMID:25046559
- Atp1a3 (ATPase Na+/K+ transporting subunit alpha 3): ISO from ClinVar PMID:25741868
- Dnmt3a (DNA methyltransferase 3 alpha): ISO from ClinVar PMID:28492532
- Ptgs2 (prostaglandin-endoperoxide synthase 2): ISO from CTD PMID:21451212
- Erf (Ets2 repressor factor): ISO from ClinVar PMID:25741868
- Gnb2 (G protein subunit beta 2): ISO from ClinVar PMID:25741868
- Htra1 (HtrA serine peptidase 1): ISO from ClinVar PMID:25741868
- Mks1 (MKS transition zone complex subunit 1): ISO from ClinVar PMID:16415886
- Abcc9 (ATP binding cassette subfamily C member 9): ISO from ClinVar PMID:22608503
- Ercc4 (ERCC excision repair 4, endonuclease catalytic subunit): ISO from ClinVar PMID:17183314
- Ap4s1 (adaptor related protein complex 4 subunit sigma 1): ISO from ClinVar PMID:28492532
- Mtor (mechanistic target of rapamycin kinase): ISO from ClinVar PMID:25741868
- Mpo (myeloperoxidase): ISO from ClinVar PMID:15108282
- Zc4h2 (zinc finger C4H2-type containing): ISO from ClinVar PMID:23623388
- Chd7 (chromodomain helicase DNA binding protein 7): ISO from ClinVar PMID:16400610
- Gria3 (glutamate ionotropic receptor AMPA type subunit 3): ISO from ClinVar PMID:20716669
- Chrnb2 (cholinergic receptor nicotinic beta 2 subunit): ISO from ClinVar PMID:28492532
- Ngly1 (N-glycanase 1): ISO from ClinVar PMID:25741868
- Cacna1e (calcium voltage-gated channel subunit alpha1 E): ISO from ClinVar PMID:17660294
- Lama1 (laminin subunit alpha 1): ISO from ClinVar PMID:25741868
- Cdkl2 (cyclin dependent kinase like 2): ISO from ClinVar PMID:25741868
- Tuba1a (tubulin, alpha 1A): ISO from ClinVar PMID:20466733
- Kcnh1 (potassium voltage-gated channel subfamily H member 1): ISO from ClinVar PMID:25741868
- Afg3l2 (AFG3 like matrix AAA peptidase subunit 2): ISO from ClinVar PMID:20725928
- Pik3ca (phosphatidylinositol-4,5-bisphosphate 3-kinase, catalytic subunit alpha): ISO from ClinVar PMID:25741868
- Deaf1 (DEAF1 transcription factor): ISO from ClinVar PMID:25741868
- Sdhd (succinate dehydrogenase complex subunit D): ISO from ClinVar PMID:25741868
- Spop (speckle type BTB/POZ protein): ISO from ClinVar PMID:25741868
- Dnah11 (dynein, axonemal, heavy chain 11): ISO from ClinVar PMID:25741868
- Cited2 (Cbp/p300 interacting transactivator with ED-rich tail 2): ISO from ClinVar PMID:25741868
- Asxl1 (ASXL transcriptional regulator 1): ISO from ClinVar PMID:25741868
- Pla2g6 (phospholipase A2 group VI): ISO from ClinVar PMID:19138334
- Pprc1 (PPARG related coactivator 1): ISO from ClinVar PMID:25741868
- Dync2i1 (dynein 2 intermediate chain 1): ISO from ClinVar PMID:25741868
- Pepd (peptidase D): ISO from ClinVar PMID:28492532
- Pogz (pogo transposable element derived with ZNF domain): ISO from ClinVar PMID:25533962
- Gch1 (GTP cyclohydrolase 1): ISO from ClinVar PMID:23660475
- Tbcd (tubulin folding cofactor D): ISO from ClinVar PMID:25741868
- Hdac8 (histone deacetylase 8): ISO from ClinVar PMID:20301283
- Sh3bp4 (SH3-domain binding protein 4): ISO from ClinVar PMID:25741868
- Hadhb (hydroxyacyl-CoA dehydrogenase trifunctional multienzyme complex subunit beta): ISO from ClinVar PMID:25741868
- Polr3a (RNA polymerase III subunit A): ISO from ClinVar PMID:25741868
- Ankrd11 (ankyrin repeat domain 11): ISO from ClinVar PMID:17576681
- Mipep (mitochondrial intermediate peptidase): ISO from ClinVar PMID:25741868
- Kcna1 (potassium voltage-gated channel subfamily A member 1): ISO from ClinVar PMID:23349320
- Alg1 (ALG1, chitobiosyldiphosphodolichol beta-mannosyltransferase): ISO from ClinVar PMID:17576681

Genes annotated directly: ISO from ClinVar (38):
Slc18a2, Col1a1, Brpf1, Rph3a, Slc16a2, Scn8a, Eftud2, Eif5a, Dhx9, Clcn4, Gdi1, Wdr81, Rai1, Frmpd4, Zbtb20, Aff2, Ctcf, Pqbp1, Nfasc, Npr2, Il1rapl1, Arid1a, Brwd3, Arid1b, Taf1,
Las1l, Mapk8ip3, Crebbp, Dscam, Tgds, Shank3, Zbtb18, Kdm5b, Eif2s3, Nsd2, Dyrk1a, Csnk2a1, Myo15a

Further genes annotated to more specific terms (2):
Rfc1, Ptger2
